# MP:0009266 abnormal mesendoderm development

Organism: Mus musculus
Source: Enrichr library MGI Mammalian Phenotype 2017
Set type: genes associated with a phenotype

Genes (11):
Nsd1, Sall4, Dpy30, Apc, Cripto, Ift172, Col2a1, Nodal, Foxh1, Hira, Drap1
